Autosomal recessive Robinow syndrome ORPHA:1507
Homo sapiens, Enrichr library Orphanet Augmented 2021

Set type: genes associated with a disease
Resource: http://www.orphadata.org/

Genes (102):
NUAK1 SIX5 ENAH LAPTM4B FKBP10 EPHA2 ADAMTS15 BCAR1 SERPINH1 PXDN PTPN21 KIRREL1 COL4A1 GLI3 FJX1 SH3PXD2B RHBDF1 B4GALT2 COL1A1 DLG5 TEAD1 NXN SEMA3F LIFR ASS1
CPZ PTK7 NES FZD7 CASKIN2 SMO CCN1 STC2 NCKAP1 DENND2B CDR2L RAI14 GPR176 CAP2 ADAMTS7 MEX3A PTPRU ADCY6 DAB2IP PPIC MAGI1 GPC1 SYDE1 COL12A1 FERMT2
NFATC4 SCARA3 TEAD4 RBFOX2 ANTXR1 COL4A2 GLI2 KIF7 GLIS2 PKDCC LRIG3 LAMB1 SMARCA1 CHST3 GNG12 PRRX2 CD276 LRP4 GTF2IRD1 GPR161 TENT5B FSTL1 PLS3 TEAD3 COL4A5
TEAD2 MFAP2 PCGF2 RND3 YAP1 GPX8 ASAP3 TJP1 NOTCH3 ROR2 FLNC PTPRF DAG1 FAT1 PACSIN3 MEIS3 LAMC1 FBLN1 OBSL1 TENM3 AJUBA COL6A1 TPBG EDNRA AMOTL2
UNC5B MID1
